Gene list: lats1
Organism: Homo sapiens
Source: Harmonizome dataset GeneRIF Biological Term Annotations
Set type: biological term
Association: gene-biological term associations from literature-supported statements describing functions of genes
Measurement: association by literature curation
large tumor suppressor kinase 1. The protein encoded by this gene is a putative serine/threonine kinase that localizes to the mitotic apparatus and complexes with cell cycle controller CDC2 kinase in early mitosis. The protein is phosphorylated in a cell-cycle dependent manner, with late prophase phosphorylation remaining through metaphase. The N-terminal region of the protein binds CDC2 to form a complex showing reduced H1 histone kinase activity, indicating a role as a negative regulator of CDC2/cyclin A. In addition, the C-terminal kinase domain binds to its own N-terminal region, suggesting potential negative regulation through interference with complex formation via intramolecular binding. Biochemical and genetic data suggest a role as a tumor suppressor. This is supported by studies in knockout mice showing development of soft-tissue sarcomas, ovarian stromal cell tumors and a high sensitivity to carcinogenic treatments. Two protein-coding transcripts and one non-protein coding transcript have been found for this gene. [provided by RefSeq, Jul 2012] (NCBI Entrez Gene Database, 9113)

Genes (13):
DCAF1, ITCH, LATS1, LATS2, LIMK1, NEDD4, NF2, NUAK1, PPP1R12A, RASSF1, WWC1, WWP1, YAP1
